Organism: Mus musculus
Source: Gene Ontology annotations
Aspect: biological process
Evidence codes: IBA biological aspect of ancestor; IEA electronic annotation; ISO sequence orthology; ISS sequence or structural similarity

Genes annotated directly (8):
- Ccl11 (C-C motif chemokine ligand 11): involved in, IBA; ISO; IEA
- Ccl24 (C-C motif chemokine ligand 24): involved in, IBA; IEA; ISO
- Ccl3 (C-C motif chemokine ligand 3): involved in, ISS
- Ccl5 (C-C motif chemokine ligand 5): involved in, ISS; IBA; IEA; ISO
- Ccl7 (C-C motif chemokine ligand 7): involved in, IBA; IEA; ISO
- Ccr3 (C-C motif chemokine receptor 3): involved in, ISO
- Lgals3 (lectin, galactose binding, soluble 3): involved in, IBA; ISO
- Scg2 (secretogranin II): involved in, ISS; IBA; IEA; ISO

Genes annotated directly: involved in, IBA (13):
Ccl21c, Ccl21b, Ccl8, Ccl2, Ccl1, Ccl25, Cx3cl1, Ccl4, Ccl22, Ccl19, Ccl21a, Ccl12, Ccl26

GO term: eosinophil chemotaxis
The movement of an eosinophil in response to an external stimulus.
Identifier: GO:0048245
Parent terms: is a granulocyte chemotaxis; is a eosinophil migration
